fgf21
Homo sapiens, Harmonizome dataset GeneRIF Biological Term Annotations

fibroblast growth factor 21. The protein encoded by this gene is a member of the fibroblast growth factor (FGF) family. FGF family members possess broad mitogenic and cell survival activities and are involved in a variety of biological processes including embryonic development, cell growth, morphogenesis, tissue repair, tumor growth and invasion. The function of this growth factor has not yet been determined. [provided by RefSeq, Jul 2008] (NCBI Entrez Gene Database, 26291)

Set type: biological term
Association: gene-biological term associations from literature-supported statements describing functions of genes
Measurement: association by literature curation

Genes (34):
RAB5A, NFIL3, FGF10, ADIPOQ, CCL2, FGF7, LEP, FGF21, HMGCS2, AKT1, DNM2, MYLIP, FNDC5, KLB, FGF1, FGF23, XBP1, SREBF1, ABCA1, NR1H3, FGFR1, LDLR, FGFR4, GH1, ATF4,
EHMT2, FGF19, RORA, CNPY2, AHR, ERN1, SIRT1, PPARA, MYOD1
